Compound: NAB-PACLITAXEL
Species: Homo sapiens
Database: DGIdb

Targets (4):
- BRAF (B-Raf proto-oncogene, serine/threonine kinase): JAX-CKB
- PIK3CA (phosphatidylinositol-4,5-bisphosphate 3-kinase catalytic subunit alpha): JAX-CKB
- SPARC (secreted protein acidic and cysteine rich): ClearityFoundationBiomarkers
- CD274 (CD274 molecule): JAX-CKB
